Momelotinib
Homo sapiens, Harmonizome dataset LINCS KinomeScan Kinase Inhibitor Targets

Set type: small molecule
Association: kinase-small molecule associations by percent inhibition of kinase by small molecule
Measurement: chemical bioactivity

Genes (35):
- IKBKB (inhibitor of nuclear factor kappa B kinase subunit beta)
- STK17A (serine/threonine kinase 17a)
- MAPK15 (mitogen-activated protein kinase 15)
- ULK3 (unc-51 like kinase 3)
- CIT (citron rho-interacting serine/threonine kinase)
- DCLK3 (doublecortin like kinase 3)
- ROCK2 (Rho associated coiled-coil containing protein kinase 2)
- BMP2K (BMP2 inducible kinase)
- ACVR1 (activin A receptor type 1)
- RIOK1 (RIO kinase 1)
- MKNK2 (MAPK interacting serine/threonine kinase 2)
- IRAK1 (interleukin 1 receptor associated kinase 1)
- SRPK1 (SRSF protein kinase 1)
- NEK7 (NIMA related kinase 7)
- NEK5 (NIMA related kinase 5)
- STK17B (serine/threonine kinase 17b)
- ROCK1 (Rho associated coiled-coil containing protein kinase 1)
- GAK (cyclin G associated kinase)
- BMPR1B (bone morphogenetic protein receptor type 1B)
- CDK7 (cyclin dependent kinase 7)
- AAK1 (AP2 associated kinase 1)
- MAPKAPK5 (MAPK activated protein kinase 5)
- IKBKE (inhibitor of nuclear factor kappa B kinase subunit epsilon)
- STK16 (serine/threonine kinase 16)
- NEK6 (NIMA related kinase 6)
- CSNK2A2 (casein kinase 2 alpha 2)
- DAPK1 (death associated protein kinase 1)
- CLK2 (CDC like kinase 2)
- PRP4K (pre-mRNA processing factor kinase PRP4K)
- HIPK1 (homeodomain interacting protein kinase 1)
- NUAK2 (NUAK family kinase 2)
- NEK9 (NIMA related kinase 9)
- CLK1 (CDC like kinase 1)
- TBK1 (TANK binding kinase 1)
- GRK4 (G protein-coupled receptor kinase 4)
